# holocytochrome-c synthase activity

Organism: Escherichia coli K-12
Source: Gene Ontology annotations
Aspect: molecular function
Evidence codes: IDA direct assay

Catalysis of the reaction: holocytochrome c = apocytochrome c + heme.

Complexes and other annotated entities (1):
- CcmFH system I cytochrome c biogenesis complex: enables, IDA PMID:19629033

Identifier: GO:0004408
Parent terms: is a carbon-sulfur lyase activity; is a catalytic activity, acting on a protein
